Organism: Candidozyma auris
Source: Gene Ontology annotations
Aspect: biological process
Evidence codes: IEA electronic annotation

Genes annotated directly (1):
- MKC1 (mitogen-activated serine/threonine-protein kinase SLT2): acts upstream of or within, IEA

Further genes annotated to more specific terms (2):
B9J08_000984, B9J08_002497

GO term: negative regulation of mitotic cytokinesis
Any process that stops, prevents or reduces the frequency, rate or extent of mitotic cytokinesis.
Identifier: GO:1902413
Synonyms: down regulation of cytokinesis after mitosis; down regulation of mitotic cytokinesis; down-regulation of cytokinesis after mitosis; down-regulation of mitotic cytokinesis; downregulation of cytokinesis after mitosis; downregulation of mitotic cytokinesis
Parent terms: is a negative regulation of cytokinesis; is a regulation of mitotic cytokinesis
Regulates: negatively regulates mitotic cytokinesis
Child terms with annotated genes: negative regulation of mitotic cytokinetic process (2)
